Cell type: Mgl_10, allen brain
Species: Homo sapiens
Database: Human Reference Atlas ASCT+B tables
Located in: brain
Organ: allen brain
References: Siletti, Kimberly et al. 2022. "Transcriptomic diversity of cell types across the adult human brain." bioRxiv. https://doi.org/10.1101/2022.10.12.511898; https://doi.org/10.1101/2022.10.12.511898

Gene markers (3):
LNCAROD, P2RY12, DOCK8
